GO term: dendritic spine morphogenesis
Species: Rattus norvegicus
Database: Gene Ontology annotations
Description: The process in which the anatomical structures of a dendritic spine are generated and organized. A dendritic spine is a protrusion from a dendrite and a specialized subcellular compartment involved in synaptic transmission.
Identifier: GO:0060997
Parent terms: is a neuron projection development; is a neuron projection morphogenesis; is a dendritic spine organization; part of dendrite morphogenesis; part of dendritic spine development
Aspect: biological process
Evidence codes: IDA direct assay; IEA electronic annotation; IGI genetic interaction; IMP mutant phenotype; ISO sequence orthology; ISS sequence or structural similarity

Genes annotated directly (17):
- Cdc42 (cell division cycle 42): involved in, ISS; ISO
- Dlg4 (discs large MAGUK scaffold protein 4): involved in, IMP PMID:21525273; IEA; ISO
- Dvl1 (dishevelled segment polarity protein 1): involved in, IGI with UniProtKB:P24383 (occurs in hippocampal neuron) PMID:21670302
- Epha5 (EPH receptor A5): involved in, IDA PMID:20824214
- Ephb1 (Eph receptor B1): acts upstream of or within, ISO | involved in, ISS; IEA; ISO
- Ephb2 (Eph receptor B2): acts upstream of or within, ISO | involved in, ISO
- Ephb3 (Eph receptor B3): involved in, IEA; ISO
- Hdac6 (histone deacetylase 6): acts upstream of or within, ISO
- Myo5b (myosin Vb): involved in, IMP PMID:18984164
- Pak3 (p21 (RAC1) activated kinase 3): involved in, ISS; ISO
- Prmt3 (protein arginine methyltransferase 3): involved in, IMP PMID:20647003
- Septin7 (septin 7): acts upstream of or within, ISO
- Shank1 (SH3 and multiple ankyrin repeat domains 1): involved in, ISS; IEA; ISO
- Shank3 (SH3 and multiple ankyrin repeat domains 3): acts upstream of or within, ISO | involved in, ISS; ISO
- Wasl (WASP like actin nucleation promoting factor): involved in, ISS; ISO
- Wnt7a (Wnt family member 7A): involved in, IEA; ISO
- Zfp365 (zinc finger protein 365): involved in, ISS; IEA; ISO

Genes annotated directly: involved in, ISO (4):
- Ctnnd2 (catenin delta 2)
- Dip2a (Dip2 acetate--CoA ligase A)
- Dock10 (dedicator of cytokinesis 10)
- Pten (phosphatase and tensin homolog)
